Organism: Homo sapiens
Source: Harmonizome dataset GO Biological Process Annotations 2023
Set type: biological process
Association: gene-biological process associations from curated gene annotations
Measurement: association by literature curation

Genes (14):
ANKRD13A, ANKRD13B, ANKRD13D, ANXA2, ATXN2, DLG4, LRPAP1, MTMR2, NECAB2, PCSK9, RIN3, SDCBP, UBQLN2, WDR54

Gene list: negative regulation of receptor internalization
Any process that stops, prevents, or reduces the frequency, rate or extent of receptor internalization. (Gene Ontology, GO_0002091)
Link: http://amigo.geneontology.org/amigo/term/GO_0002091
